Organism: Homo sapiens
Source: Harmonizome dataset PFOCR Pathway Figure Associations 2024
Set type: pathway
Association: protein-pathway associations extracted from figures in published literature
Measurement: association by literature curation

Genes (11):
- TLR4 (toll like receptor 4)
- TLR2 (toll like receptor 2)
- JAK2 (Janus kinase 2)
- STAT3 (signal transducer and activator of transcription 3)
- CAT (catalase)
- MPO (myeloperoxidase)
- SIRT3 (sirtuin 3)
- SIRT1 (sirtuin 1)
- TRAF2 (TNF receptor associated factor 2)
- KEAP1 (kelch like ECH associated protein 1)
- NLRP3 (NLR family pyrin domain containing 3)

Set: PMC10603966__F5
Schematic view showing melatonin-mediated actions in stroke (Pathway Figure Optical Character Recognition, )
Study: PMC10603966
Link: https://pfocr.wikipathways.org/figures/PMC10603966__F5.html
